Organism: Homo sapiens
Source: Enrichr library Rummagene signatures
Set type: gene sets mined from supplementary tables of open-access papers
Resource: https://rummagene.com/

Labelled up (1191):
AAK1, AARS1, ABCA13, ABCC6, ABCD3, ABL1, ABL2, ABLIM3, ABR, ACAD11, ACLY, ACTB, ACTBL2, ACTG1, ACTN1, ACTN4, ACTR1A, ACVR1, ACVR1B, ACVR2A, ACVRL1, ADAMTS6, ADGRG4, ADK, ADRM1,
AEBP1, AFP, AGAP3, AGL, AHCY, AHNAK, AIFM2, AIMP1, AK2, AKAP11, AKAP13, AKAP7, AKAP9, AKR1B1, AKT1, AKT2, ALB, ALDH1A1, ALDH2, ALDOA, ALG1, ALG11, ALG1L2, ALYREF, ANAPC1,
ANAPC5, ANKRD17, ANKRD28, ANKRD35, ANO10, ANP32B, ANP32E, ANXA1, ANXA13, AP2B1, AP3B1, APOB, APRT, ARAF, ARCN1, ARF4, ARF5, ARFGEF1, ARFGEF2, ARHGAP17, ARHGEF2, ARL1, ARL2, ASPSCR1, ATG14,
ATM, ATP2A2, ATP5F1A, ATP5F1B, ATP6V1H, ATR, AURKA, AURKB, AVIL, AXL, AZI2, BAG2, BAG6, BAX, BCKDK, BECN1, BIRC6, BMP2K, BMPR1A, BMPR2, BRAF, BRD3, BRD4, BRD7, BRSK1,
BST2, BTAF1, BTF3, BUB3, BZW1, C2CD4A, C2CD5, C8orf44-SGK3, CAB39, CAB39L, CAD, CALCOCO1, CALML5, CALR, CALU, CAMK1, CAMK1D, CAMK2A, CAMK2D, CAMK2G, CAMKK1, CAMKK2, CAND1, CANX, CAPNS1,
CAPRIN1, CAPZB, CASP14, CAT, CAVIN1, CCDC154, CCDC88C, CCDC9B, CCNA2, CCNB1, CCNB2, CCNB3, CCNC, CCND1, CCNH, CCNI, CCNK, CCNT2, CCT2, CCT3, CCT4, CCT6A, CCT7, CCT8, CD276,
CDC16, CDC37, CDC42, CDC42BPA, CDC42BPB, CDC5L, CDCA2, CDIPT, CDK1, CDK10, CDK12, CDK13, CDK14, CDK16, CDK17, CDK18, CDK19, CDK2, CDK20, CDK3, CDK4, CDK5, CDK6, CDK7, CDK8,
CDK9, CDKL2, CDKL4, CDKL5, CDSN, CELSR1, CENPE, CEP152, CEP170, CFAP92, CFL1, CHCHD3, CHEK1, CHEK2, CHKA, CHKB, CHMP4B, CHMP4BP1, CHTOP, CHUK, CHURC1-FNTB, CIAO1, CIAO2B, CILK1, CIP2A,
CIT, CKAP4, CKM, CLINT1, CLK2, CLK3, CLPSL2, CLPTM1L, CLTA, CLTB, CLTC, CLUH, CNBD2, CNOT1, CNOT12, CNOT2, CNOT3, CNOT7, CNOT8, CNOT9, CNST, CNTRL, COG1, COG2, COG3,
COG4, COG5, COG6, COG7, COG8, COL1A1, COL8A1, COPA, COPB1, COPG1, COPG2, COQ8B, CPEB4, CPOX, CRKL, CSE1L, CSK, CSNK1A1, CSNK1D, CSNK1E, CSNK1G1, CSNK1G2, CSNK1G3, CSNK2A1, CSNK2A2,
CSNK2A3, CTNNAL1, CTPS1, CTSD, CTTN, CUL2, CYB5R3, CYP2C18, CYP2C19, CYP2C9, CYP2E1, CYP51A1, DAGLB, DCAF7, DCAF8, DCK, DCTN2, DCTN4, DCTPP1, DDB1, DDHD2, DDR2, DDX20, DDX5, DDX55,
DECR2, DENND1C, DIAPH3, DMPK, DMXL1, DNAH12, DNAH17, DNAJA1, DNAJA2, DNAJB11, DNAJB6, DNAJC6, DNASE1L3, DOCK1, DOCK10, DOCK3, DOP1A, DOP1B, DPH5, DR1, DRC11L, DRC9, DSC1, DSG1, DSP,
DSTYK, DUSP10, DYM, DYNC1H1, DYNC1I2, DYNC1LI1, DYNC1LI2, DYNC2H1, DYNLL1, DYNLL2, DYNLT4, DYRK1A, DYRK1B, DYRK2, ECE1, EDC4, EEF1B2, EEF1D, EEF1G, EEF2, EEFSEC, EFTUD2, EGFR, EIF2AK4, EIF2S1,
EIF2S2, EIF3A, EIF3B, EIF3D, EIF3E, EIF3F, EIF3G, EIF3I, EIF3J, EIF3K, EIF3L, EIF3M, EIF4E2, EIF4G1, EIF5B, EIPR1, ELMO2, ELOB, ELOC, ELP3, EMC3, EML5, ENAH, ENO1, ENTPD4,
EPB41L2, EPHA1, EPHA2, EPHA7, EPHB2, EPHB3, EPHB4, EPRS1, ERCC2, ERGIC1, ERH, ERLIN1, ERLIN2, ERN1, ESCO2, ESYT2, EVI5, EWSR1, EXOC1, EXOC2, EXOC3, EXOC4, EXOC5, EXOC6, EXOC6B,
EXOC7, EXOC8, EXOSC4, FAAH, FAM120A, FAM133A, FAM133B, FAM91A1, FAR1, FARP1, FASN, FBF1, FBL, FBLL1, FCMR, FER, FGFR1, FIBP, FIG4, FILIP1, FILIP1L, FLG2, FLNA, FLNB, FLNC,
FLOT1, FLT1, FLT4, FN3KRP, FNIP2, FNTB, FRK, FRYL, FSTL4, FUS, FYN, GAK, GALC, GANAB, GAPDH, GAPVD1, GATB, GBF1, GBP1, GBP2, GBP3, GCC2, GCN1, GEMIN2, GEMIN5,
GEMIN8, GIGYF2, GLMN, GMCL1, GMCL2, GMNN, GNL1, GOLGA5, GOLIM4, GPI, GPR143, GPR179, GREM1, GSK3A, GSK3B, GSN, GSTP1, GTF3C2, H1-5, H6PD, HACD3, HAT1, HAUS8, HBZ, HCK,
HDAC10, HDLBP, HEBP1, HEXIM1, HHIP, HINT1, HIP1R, HIPK1, HNRNPA2B1, HNRNPA3, HNRNPAB, HNRNPK, HNRNPM, HNRNPR, HNRNPU, HOOK2, HOOK3, HOXB13, HRNR, HSD17B4, HSF2, HSP90AA1, HSP90AA4P, HSP90AB1, HSP90AB3P,
HSP90B1, HSP90B2P, HSPA1A, HSPA1L, HSPA2, HSPA4, HSPA5, HSPA8, HSPA9, HSPBP1, HSPD1, HSPE1, HSPG2, HTT, HUWE1, HYKK, IARS1, ICE1, IDH1, IFNAR1, IGF1R, IKBKB, IKBKE, IKBKG, ILK,
IMMT, INCENP, INF2, INSR, INTS12, INTS4, INTS7, INVS, IPMK, IPO11, IPO13, IPO4, IPO5, IPO7, IPO8, IPO9, IQGAP1, IRAK1, IRAK4, ITGBL1, ITPR2, JAK1, JAKMIP1, JARID2, JUP,
KANK2, KATNAL2, KCMF1, KIAA1217, KIF11, KIF15, KIF7, KNTC1, KPNB1, KRT1, KRT10, KRT12, KRT14, KRT16, KRT17, KRT19, KRT2, KRT4, KRT5, KRT6A, KRT6B, KRT6C, KRT77, KRT78, KRT9,
KSR1, KTN1, LAMA4, LAMB1, LATS1, LATS2, LDB1, LDHA, LGALS1, LIFR, LIMK1, LIMK2, LIMS1, LIPT2, LMAN1, LMNA, LPO, LRPPRC, LRRC40, LRRK2, LSM14A, LTN1, LUC7L, LUC7L2, LUC7L3,
LURAP1L, LUZP1, LYN, LYST, MAGED1, MAP1A, MAP1B, MAP2K1, MAP2K2, MAP2K3, MAP2K4, MAP2K5, MAP2K6, MAP3K1, MAP3K11, MAP3K12, MAP3K15, MAP3K2, MAP3K20, MAP3K3, MAP3K4, MAP3K5, MAP3K6, MAP4, MAP4K2,
MAP4K3, MAP4K4, MAP4K5, MAPDA, MAPK1, MAPK10, MAPK11, MAPK14, MAPK15, MAPK3, MAPK6, MAPK7, MAPK8, MAPK9, MAPKAP1, MAPKAPK5, MARCKS, MARK2, MARK3, MARK4, MAST2, MAST3, MAST4, MAT2A, MDN1,
MED1, MED12, MED14, MED15, MED17, MED23, MED7, MELK, MET, METTL4, MFN1, MGA, MIF, MINK1, MLST8, MMS19, MNAT1, MNS1, MOB2, MON2, MORC2, MPRIP, MROH1, MRPL14, MRPL42,
MSH6, MSN, MTAP, MTOR, MVP, MYBPC1, MYH10, MYH11, MYH14, MYH8, MYH9, MYL6, MYLK, MYLK2, MYO10, NACA, NAGLU, NAP1L1, NCAPD2, NCKAP5L, NDUFAF6, NEDD9, NEK1, NEK4, NEK7,
NEK9, NF1, NGEF, NKAP, NLK, NLRP14, NME4, NMRAL1, NOD2, NONO, NOP56, NOP58, NPM1, NRBF2, NSD1, NTPCR, NUAK1, NUAK2, NUCLEOLIN, NUDT14, NUDT5, NUP155, NUP205, NUP93, OGN,
OPA1, OR5M8, ORC1, OSBPL3, OSBPL6, OSGEP, OTULINL, OXSR1, P4HA1, P4HA2, P4HB, PABPC1, PABPC3, PABPC4L, PACSIN1, PACSIN2, PAICS, PAK4, PALM2AKAP2, PARN, PARVA, PARVB, PASD1, PASK, PBX1,
PCBP1, PCBP2, PCK2, PCNA, PCOLCE, PDCD10, PDCD6, PDCD6IP, PDE10A, PDE4D, PDE4DIP, PDE6D, PDE7A, PDGFRA, PDGFRB, PDIA3, PDIA4, PDS5B, PDXDC1, PDXDC2P, PDXK, PEBP1, PELP1, PEX6, PFN1,
PGAP6, PGBD5, PGD, PGRMC2, PHB1, PHB2, PHF5A, PHGDH, PHKA1, PHKA2, PHKB, PHKG2, PI4K2B, PI4KA, PIK3C2A, PIK3C3, PIK3CA, PIK3R1, PIK3R2, PIK3R4, PIKFYVE, PIP4K2A, PIP4K2B, PIP4K2C, PIP5K1B,
PKM, PKMYT1, PKN1, PKN2, PLA2G6, PLCG2, PLEC, PLEKHA1, PLK1, PLK2, PLK3, PLK4, PPAT, PPFIBP1, PPIA, PPIP5K2, PPP1CA, PPP1R12A, PPP1R13L, PPP2R1A, PPP2R1B, PPP2R2A, PPP2R5A, PPP4C, PPP4R2,
PPP4R3A, PPP4R3B, PPP6R3, PRDX1, PRDX4, PRKAA1, PRKAA2, PRKAB1, PRKAB2, PRKACA, PRKACB, PRKAG1, PRKAG2, PRKAR1A, PRKAR2A, PRKAR2B, PRKCA, PRKCQ, PRKCSH, PRKD1, PRKD2, PRKD3, PRKDC, PRKG1, PRKG2,
PRPF4, PRR12, PRUNE2, PSMA3, PSMA4, PSMA5, PSMA6, PSMB1, PSMB4, PSMB5, PSMB7, PSMC1, PSMC2, PSMC3, PSMC4, PSMC5, PSMC6, PSMD1, PSMD11, PSMD14, PSMD2, PSMD3, PSMD7, PTGES3, PTK2,
PTK2B, PTMA, PTPRF, PUF60, RAB18, RAB3GAP1, RABEP1, RACK1, RAF1, RAI14, RAN, RANGAP1, RARS1, RASD1, RASGRF1, RASSF1, RASSF2, RASSF5, RB1CC1, RBBP8, RBBP8NL, RBM39, RBM43, RCN1, RCN2,
RCN3, RELA, RELCH, RFC3, RGP1, RICTOR, RIOK2, RIPK2, RIPK3, RIPOR1, RNF213, RNF215, ROCK1, ROCK2, RPL10A, RPL11, RPL12, RPL13, RPL13A, RPL14, RPL15, RPL17, RPL18, RPL18A, RPL19,
RPL21, RPL22, RPL23, RPL23A, RPL24, RPL27, RPL27A, RPL28, RPL3, RPL30, RPL31, RPL34, RPL35A, RPL36, RPL4, RPL5, RPL6, RPL7, RPL7A, RPL8, RPLP2, RPN1, RPS11, RPS13, RPS14,
RPS15, RPS15A, RPS16, RPS18, RPS19, RPS2, RPS20, RPS21, RPS23, RPS24, RPS25, RPS27, RPS27L, RPS3, RPS3A, RPS4X, RPS5, RPS6, RPS6KA1, RPS6KA2, RPS6KA3, RPS6KA4, RPS6KA5, RPS6KA6, RPS6KB1,
RPS8, RPS9, RPTOR, RSBN1L, RSU1, RTCB, RTTN, RUFY1, RUFY3, RUVBL1, RUVBL2, S100A9, SACK1G, SACK1H, SACS, SAMM50, SAP18, SAR1A, SART3, SAV1, SBK1, SCYL1, SEC13, SEC14L1, SEC16A,
SEC61A1, SEC61B, SERPINH1, SET, SETD5, SETSIP, SF3B2, SGK1, SGK3, SGPL1, SHF, SHTN1, SIK1, SIK2, SKP1, SLC25A3, SLC25A4, SLC30A1, SLC30A10, SLC44A5, SLK, SMARCD2, SMC2, SMG8, SMN1,
SMN2, SMS, SNRNP70, SNRPD1, SNRPF, SNX9, SPAG9, SPARC, SPOCK3, SPTA1, SPTAN1, SPTBN1, SQOR, SRC, SRP68, SRP72, SRPK1, SRPK2, SRRM2, SRSF1, SRSF7, SSB, STAT3, STK10, STK11,
STK16, STK24, STK25, STK3, STK35, STK38, STK38L, STK4, STMN2, STOML2, STRADA, STRAP, STRN3, STT3A, SUB1, SUCLG2, SURF4, SYK, SYNCRIP, SYNE1, TAB1, TACC1, TAF15, TAF6, TANK,
TAOK1, TAOK2, TAOK3, TARS1, TBC1D15, TBC1D22A, TBC1D22B, TBC1D8B, TBC1D9B, TBCD, TBK1, TCP1, TEC, TESK1, TESK2, TET1, TEX2, TGFBR1, TGFBR2, THAP12, THBS1, TIA1, TLK1, TLK2, TLN1,
TMEM168, TMEM43, TMTC2, TNIK, TNK2, TNPO1, TNPO2, TNPO3, TP53RK, TPI1, TPM1, TPM3, TPR, TPRKB, TPTEP2-CSNK1E, TRAF7, TRIM26, TRIOBP, TRIP11, TRPV3, TRRAP, TSC1, TSPOAP1, TTC14, TTK,
TTN, TUBA1B, TUBA4A, TUBA8, TUBAL3, TUBB, TUBB2A, TUBB2B, TUBB6, TUBGCP3, TUBGCP4, TWF1, TXLNA, TXN, U2AF1, U2AF2, UACA, UBAP2, UBAP2L, UBE3C, UBR4, ULK1, ULK2, ULK3, UNC119B,
USO1, USP10, USP24, USP33, USP34, USP5, USP7, UTS2, UVRAG, VAC14, VARS1, VCL, VCP, VDAC1, VDAC2, VDAC3, VIM, VPS16, VPS18, VPS26A, VPS33A, VPS41, VPS51, VPS52, VPS53,
VRTN, VTN, WASHC5, WBP4, WDFY3, WDR43, WDR44, WDR81, WEE1, WNK1, WWC1, WWC2, XPO1, XPO4, XPO5, XPO6, XPO7, XPOT, YBX1, YBX3, YES1, YWHAB, YWHAE, YWHAG, YWHAH,
YWHAQ, YWHAZ, ZC3H4, ZFP30, ZFP57, ZFYVE19, ZFYVE26, ZHX1, ZNF326, ZNF346, ZNF646, ZNF880, ZRANB2, ZSWIM8, ZW10, ZWILCH

Set: PMC5342359-oncotarget-07-54515-s003.xls-raw Data With Kinase Match up-Gene Names
Study: PMC5342359
